GO term: glycine-gated cation channel activity
Species: Homo sapiens
Database: Gene Ontology annotations
Description: Enables the transmembrane transfer of a cation by a channel that opens when glycine is bound by the channel complex or one of its constituent parts on the extracellular side of the plasma membrane.
Identifier: GO:0160212
Parent terms: is a transmitter-gated monoatomic ion channel activity; is a ligand-gated monoatomic cation channel activity
Aspect: molecular function
Evidence codes: ISS sequence or structural similarity

Genes annotated directly (3):
- GRIN1 (glutamate ionotropic receptor NMDA type subunit 1): enables, ISS (part of regulation of synaptic plasticity; part of monoatomic cation transmembrane transport; occurs in neuron; occurs in postsynaptic membrane); ISS (part of regulation of synaptic plasticity; part of monoatomic cation transmembrane transport; occurs in neuron; occurs in postsynaptic membrane; directly positively regulates transmitter-gated monoatomic ion channel activity)
- GRIN3A (glutamate ionotropic receptor NMDA type subunit 3A): enables, ISS (part of regulation of synaptic plasticity; part of monoatomic cation transmembrane transport; occurs in neuron; occurs in postsynaptic membrane)
- GRIN3B (glutamate ionotropic receptor NMDA type subunit 3B): enables, ISS (part of regulation of synaptic plasticity; part of monoatomic cation transmembrane transport; occurs in neuron; occurs in presynaptic membrane; directly positively regulates transmitter-gated monoatomic ion channel activity)
